# epinephrine binding

Organism: Sus scrofa
Source: Gene Ontology annotations
Aspect: molecular function
Evidence codes: IBA biological aspect of ancestor; IDA direct assay; IEA electronic annotation

Binding to epinephrine, a hormone produced by the medulla of the adrenal glands that increases heart activity, improves the power and prolongs the action of muscles, and increases the rate and depth of breathing. It is synthesized by the methylation of norepinephrine.

Genes annotated directly (5):
- ADRA2A (adrenoceptor alpha 2A): enables, IDA PMID:2174879; IBA; IEA
- ADRA2C (adrenoceptor alpha 2C): enables, IBA; IEA
- ADRB3 (adrenoceptor beta 3): enables, IBA
- DRD4 (dopamine receptor D4): enables, IEA
- RNLS (renalase, FAD dependent amine oxidase): enables, IEA

Identifier: GO:0051379
Synonyms: adrenaline binding
Parent terms: is a hormone binding; is a cation binding; is a catecholamine binding
